Organism: Homo sapiens
Source: DSigDB
Evidence: PubChem bioassay activity

Targets (15):
- AHR (aryl hydrocarbon receptor): AhR Potency (uM) 25.1151 uM; Potency 29.8493 uM
- ALOX15 (arachidonate 15-lipoxygenase): Potency 10.0 uM
- CBX1 (chromobox 1): Potency 7.0795 uM
- CYP3A4 (cytochrome P450 family 3 subfamily A member 4): Potency 31.6228 uM
- ESR1 (estrogen receptor 1): Ratio Potency (uM) 26.8062 uM; Potency 26.8325 uM
- FEN1 (flap structure-specific endonuclease 1): Potency 7.5686 uM; Potency 7.9433 uM
- HPGD (15-hydroxyprostaglandin dehydrogenase): Potency 28.1838 uM
- KEAP1 (kelch like ECH associated protein 1)
- MAPT (microtubule associated protein tau): Potency 8.9125 uM
- NFE2L2 (NFE2 like bZIP transcription factor 2)
- PAFAH1B3 (platelet activating factor acetylhydrolase 1b catalytic subunit 3)
- PLA2G3 (phospholipase A2 group III)
- POLH (DNA polymerase eta): Potency 75.6863 uM
- PRMT1 (protein arginine methyltransferase 1)
- SIX1 (SIX homeobox 1)

Compound: Alizarin
